GO term: phosphorylation
Species: Escherichia coli K-12
Database: Gene Ontology annotations
Description: The process of introducing a phosphate group into a molecule, usually with the formation of a phosphoric ester, a phosphoric anhydride or a phosphoric amide.
Identifier: GO:0016310
Parent terms: is a phosphate-containing compound metabolic process
Child terms with annotated genes: protein phosphorylation (43); carbohydrate phosphorylation (8)
Aspect: biological process
Evidence codes: IDA direct assay; IMP mutant phenotype

Genes annotated directly (2):
- cysC (adenylyl-sulfate kinase): acts upstream of or within, IMP PMID:1332767
- glpK (glycerol kinase): acts upstream of or within, IDA PMID:5335908

Further genes annotated to more specific terms (51):
dhaL ahpC htpG etk ppk waaY creC hipA atoS hprS gatY envZ CheA(L) rbsK waaP wzc aceK tsaE btsS sucD basS dpiB dcuS rstB uhpB
dhaM yeaG npr zraS narX cusS era yihV glmM rcsD glrK kdpD rcsC baeS dhaK ptsH evgS torS ptsP arcB glgP cpxA galK phoR hflX
phoQ
